Organism: Drosophila melanogaster
Source: FlyEnrichr library GO Biological Process 2018
Set type: genes annotated to a Gene Ontology biological process

Genes (10):
- CkIIbeta (Casein kinase II beta subunit)
- Clk (Clock)
- dco (discs overgrown)
- Ddc (Dopa decarboxylase)
- cyc (cycle)
- Pdf (Pigment-dispersing factor)
- disco (disconnected)
- lark (lark)
- per (period)
- tim (timeless)

Gene list: eclosion rhythm (GO:0008062)
